Bilirubin level result
Homo sapiens, DisGeNET, all sources

UMLS: C1287365
Class: Laboratory or Test Result

Score 0.1 to 0.3 (32):
- SLC67A1 (solute carrier family 67 member 1)
- SAG (S-antigen visual arrestin)
- SLCO1A2 (solute carrier organic anion transporter family member 1A2)
- TMEM187 (transmembrane protein 187)
- TKTL1 (transketolase like 1)
- H2BC4 (H2B clustered histone 4)
- DGKD (diacylglycerol kinase delta)
- SLCO1B1 (solute carrier organic anion transporter family member 1B1)
- SLCO1B3 (solute carrier organic anion transporter family member 1B3)
- UGT1A12P (UDP glucuronosyltransferase family 1 member A12, pseudogene)
- UGT1A11P (UDP glucuronosyltransferase family 1 member A11, pseudogene)
- UGT1A10 (UDP glucuronosyltransferase family 1 member A10)
- UGT1A8 (UDP glucuronosyltransferase family 1 member A8)
- UGT1A7 (UDP glucuronosyltransferase family 1 member A7)
- UGT1A6 (UDP glucuronosyltransferase family 1 member A6)
- UGT1A5 (UDP glucuronosyltransferase family 1 member A5)
- UGT1A2P (UDP glucuronosyltransferase family 1 member A2, pseudogene)
- UGT1A9 (UDP glucuronosyltransferase family 1 member A9)
- UGT1A4 (UDP glucuronosyltransferase family 1 member A4)
- UGT1A1 (UDP glucuronosyltransferase family 1 member A1)
- UGT1A3 (UDP glucuronosyltransferase family 1 member A3)
- ATG16L1 (autophagy related 16 like 1)
- USP40 (ubiquitin specific peptidase 40)
- HJURP (Holliday junction recognition protein)
- MSL3B (MSL complex subunit 3B)
- TDRP (testis development related protein)
- STEAP1B (STEAP family member 1B)
- SLCO1B7 (solute carrier organic anion transporter family member 1B7 (putative))
- MROH2A (maestro heat like repeat family member 2A)
- UGT1A13P (UDP glucuronosyltransferase family 1 member A13, pseudogene)
- RPL17P11 (ribosomal protein L17 pseudogene 11)
- SLCO1B3-SLCO1B7 (SLCO1B3-SLCO1B7 readthrough)
